# Palmoplantar blistering

Organism: Homo sapiens
Source: Human Phenotype Ontology gene annotations

A type of blistering that affects the skin of the palms of the hands and the soles of the feet.

Genes with this phenotype in their diseases (11):
- COL7A1 (collagen type VII alpha 1 chain): Recessive dystrophic epidermolysis bullosa inversa (ORPHA:79409, occasional); Localized dystrophic epidermolysis bullosa, pretibial form (ORPHA:79410, frequent)
- DSG1 (desmoglein 1): palmoplantar keratoderma i, striate, focal, or diffuse (OMIM:148700, 4/4)
- KRT1 (keratin 1): KRT1-related diffuse nonepidermolytic keratoderma (ORPHA:530838, occasional)
- KRT14 (keratin 14): Autosomal recessive generalized epidermolysis bullosa simplex (ORPHA:89838, frequent); epidermolysis bullosa simplex 1C, localized (OMIM:131800, 59/59); Localized epidermolysis bullosa simplex (ORPHA:79400, very frequent)
- KRT16 (keratin 16): Pachyonychia congenita (ORPHA:2309, very frequent)
- KRT17 (keratin 17): Pachyonychia congenita (ORPHA:2309, very frequent)
- KRT5 (keratin 5): Autosomal recessive generalized epidermolysis bullosa simplex (ORPHA:89838, frequent); Generalized Severe Epidermolysis Bullosa Simplex 2A (OMIM:619555, 1/1); epidermolysis bullosa simplex 2B, generalized intermediate (OMIM:619588, 18/18); 2 more
- KRT6A (keratin 6A): Pachyonychia congenita (ORPHA:2309, very frequent)
- KRT6B (keratin 6B): Pachyonychia congenita (ORPHA:2309, very frequent)
- PKP1 (plakophilin 1): epidermolysis bullosa simplex due to plakophilin deficiency (OMIM:604536, 1/1)
- PLEC (plectin): PLEC-related intermediate epidermolysis bullosa simplex without extracutaneous involvement (ORPHA:79401, frequent)

Identifier: HP:0007446
Parent terms: is a Blistering by anatomical location; is a Abnormal skin morphology of the palm; is a Abnormality of the plantar skin of foot
